FOXE1 (forkhead box E1)
Homo sapiens, ChEA3 tissue library, breast

Content: genes co-expressed with the factor in samples of this tissue

Co-expressed genes (300):
RSPO2, CD70, INA, HTR1B, CTSB, SOWAHD, C8orf88, RPL39P40, PURG, C20orf141, RP11-404P21.9, LOXL2, RP11-79D8.2, SIM1, UAP1, RP11-513O17.1, IFNWP19, NXPH2, HEXB, FGF2, MFAP2, SLC39A14, ST8SIA2, RP11-372E1.7, MYH15,
MYBL1, BDKRB1, CTSL, RP11-611L7.2, ANPEP, TLE4, SUSD5, ADAM9, KIRREL1, CDC25B, ELAVL2, GNPDA1, SPON2, MEIOB, STAC, HACD1, ALPK2, CDKN2C, RRAGC, PAQR9, UCHL1, PPP2CB, RP11-415I12.2, SIX1, MTMR9,
SPART, GPC6, C1GALT1C1, GPR180, PLOD1, RPL39P38, PRUNE2, CTC-512J14.1, RNF182, LOX, TBX18, CCDC92B, ANXA5, ZNF883, DYRK3, ANKFY1, AGPAT5, RNF2P1, GTF2E2, CDCA2, STAM, LAMP2, FOXG1, DPYSL2, RBBP4,
PTPRG, ELP3, WNT5B, XPO7, TMSB10P2, ARSB, ADGRL2, NFYAP1, FADS2, INTS9, IGF2R, APLN, PDE7B, POLR3D, ROBO1, MAK16, MALT1, CATSPERE, IFNE, DNAJB4, DNAJA1, RP11-248C1.4, GBA1, SLC16A2, EEF1DP5,
EMC1, CTD-2503O16.1, CNTNAP1, PAPPA, FAM86B2, PSIP1, CUL4B, CNOT7, POLR1E, PTGFR, SMIM10, TNKS, RP11-578O24.2, RP11-318G8.1, CAMK2D, FOXD1, RGS3, GPX8, RP11-404P21.8, PAFAH1B1, ALCAM, TMED5, PLAA, CCN3, DYNC1H1,
DSEL, CHMP7, RPSAP41, GFPT2, ARHGEF10, DZIP1, CLMP, SYNC, PRKDC, ABL2, RP11-715I4.1, HS2ST1, NECTIN3, PRDX4, ADAMTS3, PPP2R2A, RP11-187C18.3, KCTD9, GGH, ZIC2, RP11-730A19.9, FAM81A, LAMP1, GGACT, GRHPR,
RPL39P18, FXYD7, SCN9A, UHRF2, NRG1, WLS, DIRAS1, HOXB6, SPOCK1, RTL9, PBK, TENT5A, THY1, MAP3K14, VAMP3, CEP170, ALX1, RP11-111F5.2, AC023449.2, ERI1, BDKRB2, WNT5A, NXN, LAMC1, CNTNAP3,
PDLIM5, HRH1, RPL39P25, OSMR, B4GALNT1, HOXB4, DENND2A, STT3B, PRR16, BNC2, ACSL4, MMP16, RP11-178L8.1, SCD, POGLUT2, PLPPR3, UST, LRCH2, PNMA8A, SLFN12, SMARCA1, WASHC2A, NT5E, TMEFF1, RP11-168A11.4,
RP11-597M17.2, RPL39P, DCLK2, ENTPD4, TMEM158, SERPINE2, KCNQ5, TMLHE, PRNP, WASHC2C, SIGMAR1, RGMB, QKI, ZNF569, CCDC184, DIO3, COLGALT1, KCNMA1, ABC13-48559800H2.1, FSTL1, RPL7P50, C4orf46, RP11-345I18.6, TSPAN5, TOMM5,
RP11-686D22.7, IFNA20P, KIAA0753, JAK1, RFX8, ITGB1, IPO5, NCAM1, RAMP1, SHC1, OSTM1, MMGT1, PHF6, SMU1, ZNF354C, AP001331.1, STMN3, RP11-686D22.3, PRKCA, MID1, ERLIN1, MTAP, LACC1, RRAGA, PHF23,
CTD-2282P23.1, RP11-263F14.3, ATP6V1C1, CAVIN1, MICU3, ZBTB5, AL109927.1, ADAMTS12, NR3C1, HMGN2P10, RPS27P23, SACS, STXBP5, HDX, RP11-438J1.1, NEIL2, TLX2, ATP2B4, KCNE5, FBXO10, ERP44, RP3-522D1.2, TMX3, DNAJC8, TFPI2,
WRN, KATNAL1, BDNF, SSR2, CKAP2, LHFPL2, NETO2, PXDN, ETV5, HOXB5, ZNF658B, NRDC, STMN1, RIPPLY2, PIMREG, BMP2K, SNX16, RPL39P36, NUDT11, FOXF1, UTP14A, OLFML2A, MTOR, APLP1, COL4A5
